Organism: Mus musculus
Source: Gene Ontology annotations
Aspect: biological process
Evidence codes: IMP mutant phenotype; ISO sequence orthology; ISS sequence or structural similarity

Genes annotated directly (5):
- Gzma (granzyme A): involved in, ISO
- Mt3 (metallothionein 3): involved in, ISS; ISO
- Oxa1l (oxidase assembly 1-like): involved in, ISO
- Prdx5 (peroxiredoxin 5): involved in, ISO
- Slc4a1 (solute carrier family 4 (anion exchanger), member 1): acts upstream of or within, IMP (has input Gapdh) PMID:18698006

Further genes annotated to more specific terms (9):
Cnr2, Nostrin, Cnr1, Gsk3b, Cav3, Nosip, Gla, Arg2, Cav1

GO term: negative regulation of oxidoreductase activity
Any process that stops or reduces the rate of oxidoreductase activity, the catalysis of an oxidation-reduction (redox) reaction, a reversible chemical reaction in which the oxidation state of an atom or atoms within a molecule is altered.
Identifier: GO:0051354
Synonyms: down regulation of oxidoreductase activity; down-regulation of oxidoreductase activity; downregulation of oxidoreductase activity; oxidoreductase inhibitor
Parent terms: is a negative regulation of catalytic activity; is a regulation of oxidoreductase activity
Child terms with annotated genes: negative regulation of nitric-oxide synthase activity (9)
